MP_DECREASED_BEHAVIORAL_WITHDRAWAL_RESPONSE
Mus musculus, MSigDB 2026.2.Mm, Mammalian Phenotype Ontology

decrease in the intensity or duration of behaviors displayed after discontinuation of an addictive substance

Exact source: MP:0009776

Members (8):
Creb1, Gpr139, Calca, Oprm1, Gria1, Crhr1, Prlhr, Rgs4
